peptidyl-lysine trimethylation
Rattus norvegicus, Gene Ontology annotations

The methylation of peptidyl-lysine to form peptidyl-N6,N6,N6-trimethyl-L-lysine.

Identifier: GO:0018023
Parent terms: is a peptidyl-lysine methylation
Aspect: biological process
Evidence codes: ISS sequence or structural similarity

Genes annotated directly (1):
- Atpsckmt (ATP synthase c subunit lysine N-methyltransferase): involved in, ISS
